# renal vein

Organism: Mus musculus
Source: Alliance of Genome Resources curated wild-type expression
Aspect: anatomical structure

Genes expressed here (9):
- Tgfb1i1 (transforming growth factor beta 1 induced transcript 1): (TS23, RNA in situ)
- Cpm (carboxypeptidase M): (TS21, RNA in situ)
- Procr (protein C receptor, endothelial): (TS28, immunohistochemistry) PMID:12195698; (TS27, immunohistochemistry) PMID:12195698
- Thbd (thrombomodulin): (TS24, immunohistochemistry) PMID:28306049; (TS26, immunohistochemistry) PMID:28306049; 2 more
- Egfl7 (EGF-like domain 7): (TS27, RNA in situ) PMID:14592969
- Cd34 (CD34 antigen): (TS21, RNA in situ)
- Mgp (matrix Gla protein): (TS23, RNA in situ)
- Kcnj8 (potassium inwardly-rectifying channel, subfamily J, member 8): (TS21, RNA in situ)
- Cldn6 (claudin 6): (TS23, RNA in situ)

Further genes annotated to more specific terms (3):
- Actc1 (actin, alpha, cardiac muscle 1)
- Ephb4 (Eph receptor B4)
- Rassf9 (Ras association (RalGDS/AF-6) domain family (N-terminal) member 9)

Identifier: EMAPA:28376
Parent terms: is a vein; part of urinary system; part of renal vasculature; part of renal venous system; part of renal large blood vessel
Child terms with annotated genes: endothelium of renal vein (2); smooth muscle layer of renal vein (1)
